Set: Decreased Physiological Sensitivity To Xenobiotic MP:0008874
Species: Mus musculus
Database: Enrichr library MGI Mammalian Phenotype Level 4 2024
Set type: genes associated with a phenotype
Resource: http://www.informatics.jax.org/

Genes (152):
Pla2g5, Cnpy2, Clock, Prodh2, Htr4, Plau, Mapk14, Sost, Ahr, Cxcl16, Dab2ip, Mgst2, Nox4, Ppp1r1b, Mmp12, Slc35e1, Pde8b, Mlh1, Cth, Kif13a, Hrh3, Wnk1, Esr1, Prkab2, Dmd,
Txnip, Mbd4, Zdhhc9, Myod1, Gabra1, Mir192, Kif26a, Wnk4, Oprm1, REN, Mgll, Lrrk2, Pik3cb, Slc6a4, Adora2b, Csf1, Rarg, Slc6a3, Cpxm2, Grm8, En1, Gabbr1, Ptgs1, Nalcn, Cd19,
Slc18a2, Kcna5, Eef2k, Nppc, Map3k6, Btbd8, Mmp9, Abcb6, Nr1i3, Bcl2l11, Clec4d, Capn1, Nipsnap1, Clcnka, Cftr, Cyp1a1, Plppr5, TNFRSF10A, Map3k5, Adam17, Aqp4, Cyp4b1, Ffar3, Trpa1, Spp1,
Homer1, Sphk2, S1pr1, Drd2, Phf24, Nos3, Cyp1a2, Fgf21, Drd1, Chrna2, Elane, Riox2, Il6st, Tradd, Ces1g, Chrm2, Kalrn, Nr1i2, Arnt, Cyp2e1, Clcn1, Casp3, Taar1, Adora2a, Gabbr2,
Il22, Prkcq, Oprd1, Ifngr1, Il10, Upp1, Cacna1e, Snca, Creb3l3, Cyp1b1, Lcn2, Ptgs2, Ucp1, Bsnd, Agtr1a, Cd34, CYP2F1, Sostdc1, Kcnk2, Setd7, URAHP, Gpbar1, Abl1, Grik4, Il23a,
Foxo3, Fastk, Slc22a6, Ifng, Slc12a3, P2ry13, CCL13, Cd1d1, Tslp, Cdkn1a, Kit, Pla2g4a, Gabrg2, Slc10a1, Ift122, SLCO1B1, Parp1, Gnai2, Plce1, Ptger1, Esr2, Kcnn2, Tnfrsf1a, F2rl1, Fcer1g,
Ffar4, A4galt
